Organism: Caenorhabditis elegans
Source: Gene Ontology annotations
Aspect: biological process
Evidence codes: IBA biological aspect of ancestor

Genes annotated directly (1):
- Y92H12A.5 (tRNA (32-2'-O)-methyltransferase regulator THADA): involved in, IBA

GO term: negative regulation of endoplasmic reticulum calcium ion concentration
Any process that decreases the concentration of calcium ions in the endoplasmic reticulum.
Identifier: GO:0032471
Synonyms: endoplasmic reticulum calcium ion concentration reduction; ER calcium ion concentration reduction; reduction of calcium ion concentration in endoplasmic reticulum; reduction of calcium ion concentration in ER; reduction of endoplasmic reticulum calcium ion concentration; reduction of ER calcium ion concentration
Parent terms: is a endoplasmic reticulum calcium ion homeostasis
